regulation of macrophage colony-stimulating factor production
Mus musculus, Gene Ontology annotations

Any process that modulates the frequency, rate or extent of macrophage colony-stimulating factor production.

Identifier: GO:1901256
Synonyms: regulation of M-CSF production
Parent terms: is a regulation of cytokine production
Regulates: regulates macrophage colony-stimulating factor production
Child terms with annotated genes: regulation of granulocyte colony-stimulating factor production (4); negative regulation of macrophage colony-stimulating factor production (1); positive regulation of macrophage colony-stimulating factor production (3)
Aspect: biological process
Evidence codes: ISO sequence orthology; ISS sequence or structural similarity

Genes annotated directly (1):
- Foxp1 (forkhead box P1): involved in, ISS; ISO

Further genes annotated to more specific terms (4):
Cd34 Isl1 Havcr2 Tslp
